Organism: Plasmodium vivax
Source: singleCellBase
Tissue: Gametocyte

Markers, PMID 32365102 (4):
GEST, ULG8, MGET, Pvs25

Cell type: Gametocytes, Gametocyte
Papers: Single-cell transcription analysis of Plasmodium vivax blood-stage parasites identifies stage- and species-specific profiles of expression
